Relations of Homo sapiens KCTD6 in MSigDB transcription factor motif sets, through Pathway Commons

KCTD6 has its expression controlled by DBP; ESRRA; FOXO4; GATA1; LEF1; PGR; POU2F1; ZEB1.